PMC7456018-12885 2020 7318 MOESM1 ESM.docx-0-ABL1 ABL1
Homo sapiens, Enrichr library Rummagene kinases

Study: PMC7456018
Set type: gene sets mined from supplementary tables of open-access papers
Resource: https://rummagene.com/

Genes (53):
ABL2, ACVR1, ACVR1B, AJUBA, AKT1, AKT2, AKT3, ALK, AMER1, APC, APOBEC3B, APOBEC3D, APOBEC3F, APOBEC3G, APOBEC3H, AR, ARAF, ARFRP1, ARHGAP35, ARID1A, ARID1B, ARID2, ARID5B, ASH2L, ASXL1,
ASXL2, ATF1, ATM, ATR, ATRX, AURKA, AURKB, AXIN1, AXIN2, AXL, BAP1, BARD1, BCL2, BCL2A1, BCL2L1, BCL2L12, BCL2L2, BCL6, BCOR, BCORL1, BLM, BRAF, BRCA1, BRCA2, BRD4,
BRIP1, BTG1, BTK
